Factor: ETV5 (ETS variant transcription factor 5)
Organism: Homo sapiens
Source: GTRD 20.06 (part 1 of 6)
Method: at least one ChIP-seq meta-cluster of the factor in the promoter, -1000 to +100 bp from the transcription start site

Bound genes (15802):
TMEM50B, KLF2, ZNF84-DT, SRI, C19orf25, FRAS1, WDR54, NDUFV2, DDX55, SLC4A8-AS1, ENSG00000270177, AL158152.2, SUCLG1, DRC9, FHAD1, HIPK1-AS1, TMEM91, FAM131B-AS2, SREBF2, DCAF15, GALNT14, XPO5, CENPH, TRIT1, CNIH2,
TENT5B, LARGE1, COG8, AC010894.3, SPHK2, ARRDC3-AS1, RALY, DAZL, SNCA-AS1, PTS, RPA2, FBXL3, TXLNG, ANGEL1, LINC01145, ALDH2, TNK2, ENSG00000267699, WDR86, ETV2, MINCR, RNVU1-2, DCUN1D2, LIG1, NDUFB7,
SYT8, UBASH3B, RNU6-316P, PRMT2, NLN, ZBTB34, KCNK12, ENSG00000150526, AHCYL1, SLC50A1, GABRE, ZNF654, ITGA2, ENSG00000253981, AKTIP, SDF2, RB1-DT, AC018926.2, STAU2, ENSG00000233825, C15orf61, ENSG00000248161, RRAS, FRG1CP, MRPL40,
DNAAF19, TTC5, NCAPG, MRGBP, ENSG00000272081, TPH2, YAF2, FKBP7, ENSG00000250264, CHD6, NUP85, YAP1-DT, BRIX1, MVB12A, MAP2K2, CCDC170, MIR3976HG, ENSG00000264575, APOB, MFSD1, ENTPD4, LINC02609, CASP4, ENSG00000226472, PITPNA-AS1,
ADNP2, AL117332.1, ENSG00000224579, AC069213.1, PDE4C, AC092839.2, ENSG00000226933, ENSG00000268400, ANXA4, ACY1, MAP3K10, SRP68, SLC4A11, TGFBRAP1, SIRT7, CALR3, FASTK, ENSG00000231188, APTX, SFN, ZRANB3, ATAD5, TMEM185B, PANK1-AS1, ALKBH3,
NPR3, APMAP, TOGARAM1, ENSG00000283010, SPART-AS1, ARHGAP19, HIPK3, FOLH1, KIAA1549, SMG1P5, TM4SF19-AS1, RNVU1-14, LCK, AC093620.1, IER2, HOXA5, LOC105374796, CADM1, ENSG00000257221, LINC01133, ETV5, TMEM106C, HCFC1, LINC01426, PXDC1,
AL596094.1, ZNF235, DIPK2A, SYS1-DBNDD2, PARAIL, MFAP2, ENSG00000280417, TMEM119, AC010761.5, EXOC5, ENSG00000256407, LONP2, SCARNA13, UCP2, NCEH1, CYB5R5, EIF4ENIF1, GIPR, PPP4R4, NANS, NPHP4, MAPKBP1, AC137590.2, GS1-24F4.2, CRCP,
ENSG00000198526, XXYLT1, NUP88, PPP1R7, LINC01708, FAM241B, HOXC-AS1, ERP29, SLC27A2, TMEM37, ENSG00000260347, DEPDC7, ZNF251, PIK3CA-DT, ZNF544, LIMCH1, ABHD18, ENSG00000279859, AC005736.2, ENSG00000230022, NTHL1, WDR48, TP53RK, WBP4, PPFIA3,
DHRS1, NDUFA12, TGFBR3L, CUTA, DZIP3, PRRC1, OAZ3, AASDH, AIDA, THAP1, CDCP1, ENSG00000264630, WDR11, WWTR1, PAXBP1-AS1, ANKMY2, HCG27, SKP2, ZKSCAN7, GOLGA8B, ENSG00000255552, EHBP1-AS1, SDHAF3, SCFD1, LOC105370947,
ALG11, PRKAR2A-AS1, PKM, PLIN3, PPP1R3C, CDK19, APOL2, JAK1, NAXD, KIAA0319L, SOWAHC, IFT80, KCTD6, SORBS2, RNU5E-1, NADK2, CTHRC1, RIN1, VPS37A, YIPF4, RIDA, NDE1, RPL23, KLF7, PLAC8,
ADIRF, ZUP1, H2AC6, OSBPL8, RC3H1-DT, MARVELD2, TIMM9, GNPTG, GSAP, NEK8, ENSG00000256717, HSPA5P1, TMBIM6, CFAP36, AL513165.1, LTBP2, LGALS3, PARP4, TMEM130, AL117335.1, DOCK9, ENSG00000277867, BROX, FOXQ1, ZNF485,
VRK2, ENSG00000255236, TWNK, LIMS1-AS1, DNAL4, RPL18A, ARL4A, SCP2, RTBDN-AS1, DAAM1, ENSG00000256615, ENSG00000236021, RNF11, EPB41L4A, TAS2R19, ULK1, GNB2, BCL7C, SCO2, NME3, UBAP2, UBR4, ENSG00000262728, IMPDH1, FITM2,
BRK1, RNASEH1, NENF, GTF3C3, CHST7, TMEM65, HMCES, PRMT6, AC142472.1, ENSG00000234784, TMTC3, PCDH10, ENSG00000152926, MITF, ALAS1, TMEM220, ILKAP, SLC39A4, LOC105372165, ENSG00000255439, AL080276.2, STX16, CUL2, SPTAN1, AF129075.2,
CLYBL, AC068205.1, IARS1, AC105094.2, ZSCAN32, AP001005.3, FOXD3-AS1, FGF5, FAM110C, DDX39B-AS1, ALCAM, RNF14, DIS3L-AS1, AC023034.2, RAB1B, LINC00881, ENSG00000280194, TMEM131, PIK3R2, REST, LTA4H, PLSCR2, PLD1, ACHE, CAMLG,
KCNQ2, CHCHD4, MIR3681HG, AC026471.5, ENSG00000228432, EGFLAM, AMD1, GAS2L1, CCNA1, DNAJC3-DT, HERC3, PABIR1, GTF2IP4, SRSF6, LRRC58, ENSG00000265257, PSRC1, TELO2, TZMP1, PRC1, RNF114, MTREX, SLC2A3, DNAH2, ZFHX3-AS1,
IPPK, YEATS2, AC020900.1, ENSG00000213763, ANTXR1, TIMM8B, SNUPN, STX5, ZNF524, ENSG00000243766, EFR3A, LOC102724220, SERPINH1, HAUS4, TXLNA, ENSG00000271888, CLPX, AMACR, EIF3B, FAM107B, DDX39B, MRNIP, UFSP2, CATSPER4, ENSG00000260992,
YPEL5, FGFR4, BPGM, ENSG00000227038, CDK7, PDK4, SOX6, ALDH1L2, PPP3CA, RAPGEFL1, ENSG00000260213, SF3B5, SNAP25, TP53I13, RDH5, LOC124905716, ZSWIM7, H2AC21, ENSG00000273062, B4GALT2, PSMC4, CEP72, ENSG00000261054, SMAP1, TRA2B,
ADCY7, NBPF11, AL592164.1, FNTB, URAHP, USP45, AIM2, RHBDD3, AASS, CCDC40, PLAG1, TPPP, HAUS5, ERBIN, KLHDC9, AC022364.1, P3H2-AS1, AC005632.3, ENSG00000244036, HIBADH, KPNB1-DT, VTI1B, MRPL57, SCAPER, TCF19,
TBL3, LRIG1, ENSG00000258384, ARCN1, NRXN1, PPP5D1P, MYL6B, RABEP1, MCTS1, ZNF781, PRR14L, CREBZF, UNC50, REX1BD, UBR3, NYAP1, GOLGA2, AC022154.1, EXO1, DNTTIP2, TTC14, PHTF2, MISP3, CIMAP2, FYCO1,
RBMS1, DXO, SERPINA12, ENSG00000232912, MIR345, PCGF6, CSNK2A1, RPS27AP6, CEP85, LOC100422497, ENSG00000226912, NTMT1, SRSF8, ZNF252P, DUSP15, MSL1, ENSG00000199730, TST, USP37, PHYHIPL, ULBP1, ENSG00000253445, RIBC1, GOLGB1, ATP6V1F,
LCN8, ASH2L, PXMP4, ZSCAN5A, ASH1L, COMT, IKZF2, ENSG00000260475, CEP126, C4BPB, OSGEP, JPT2, CYB5R3, NKX3-2, KDM1B, C8orf44, RMND5B, PHLDA2, CTSD, NCKIPSD, ARID1B, AL157400.3, NPHS1, DUSP3, CENPS,
HAPSTR1, HEXA, BRWD3, CYB5D2, EBP, INPP5A, EIF4E1B, HMBS, TUBB8, TEC, TATDN3, PSCA, ENSG00000249216, POP7, UNC93B1, PRKCQ-AS1, AC061961.1, ZNF439, MON1B, TAGLN, PKD1, NAALAD2, AC009097.4, AKT3, ENSG00000272205,
TMEM43, ATP6V0E2-AS1, LARP1B, EEPD1, SEPTIN10, KCTD9, CSF2RA, MINK1, KRABD2, LAMC2, BTG4, STKLD1, ENSG00000256594, TBC1D25, ENSG00000262097, LEFTY1, UBA7, RWDD2A, ZNF347, ZCCHC9, NDST2, DHX34, ENSG00000279611, PPP1R11, ZDHHC18,
PRKD3, ZMYM6, CDIN1, NCOA7, TENT4A, ZNF76, GRM8, EOLA2-DT, A2M-AS1, NUMA1, LOC100421257, SLC5A3, TRPC4, ENSG00000280057, AC012506.2, ERGIC1, TM4SF5, RCN3, KIAA0586, LINC01775, MRTO4, PTGER2, ADH4, SLC67A1, NDUFA3,
FRMD5, UMPS, POLR2B, ENSG00000236894, RETREG2, AC027307.1, ATXN7L3-AS1, KDELR2, AL592431.1, ERO1B, MAP7-AS1, ZNF503, TUT1, ENSG00000224467, ENSG00000246889, ENSG00000283515, MANCR, AC083843.2, MIR760, TSEN54, IL4R, GPR137, GSR, TMLHE, SOCS4,
CFAP69, PGD, TOR1A, ENSG00000217416, USP10, PKNOX1, NUDT9, RHOT2, DDX11-AS1, CFAP74, ENSG00000244300, ENSG00000250039, FAM13C, CCL26, SCN9A, LRRC51, CHMP4B, CABP1-DT, ERICH6, RPL21P18, ANKRD40, TNFRSF10B-AS1, CCN1, AP3M1, RRAGD,
RNF157-AS1, PACSIN2, ITSN2, ZCCHC14, PTGS2, ZCCHC4, PFKFB4, SLCO2B1, KCTD5, KIDINS220, ENSG00000253125, MTLN, POTEF, TRAF3IP2, ENSG00000227227, SAP30L-AS1, MOSPD1, SNRNP70, TSC22D3, ENSG00000204055, YWHAQ, PPM1L, ENSG00000232445, CDC40, CD46P1,
TMEM121, PPFIBP2, AC022146.2, ARHGEF25, RHOA, POLRMT, MIR7973-1, ADD1, ENSG00000229766, ZNF276, UBE2N, RANGAP1, ZNF185, SHTN1, ZBED8, ZNF460-AS1, SCLT1, NKILA, IPO11, FOXM1, LINC02175, STRIP1, KIF16B, ENSG00000234233, PTRH1,
PRPF40A, NRG1, ANKRD13A, GPATCH2L, USP34-DT, BACH2, AL133410.1, SLC25A16, ACAP3, ENSG00000231770, ENSG00000279576, WIPF1, LOC780529, AP006621.1, FPGT, PIP4K2C, ENSG00000260282, DCLRE1C, CDC14A, PSORS1C1, ENSG00000225205, AL645608.1, CLDN14-AS1, NCBP2-AS1, ABHD1,
PRRT1, GNL2, HMGN4, RAB33B-AS1, SH3BP4, NUDT18, C9orf85, SH2B1, DENND1B, USP54, ANGPTL3, HSD17B12, DUSP4, FARP2, CFAP206, ENSG00000248121, ENSG00000281873, KIAA1217, AL590666.1, VPS18, TOP3A, SRBD1, VPS9D1, BMPR2, AOC4P,
NFKB1, CASC11, ARMC9, MYO1D, CABLES2, CNP, LARP4B-DT, CAPZB, SLC25A51, FXR2, FAM120C, PDE1B, CHN1, QSOX1, ZNF292, CDH13-AS2, ENSG00000259984, ENSG00000266904, IQANK1, RNF166, PKN1, TMEM268, USF1, GGACT, CELSR2,
LCAT, RNU6-745P, RHPN2, RNU6-450P, SALL2, OTUB1, EML6, NSFL1C, ENSG00000186940, PKP4, SPRY1, ENSG00000273269, ABCF1, MIR4710, SUB1, ZNF821, PRKAA2, SART1, OCIAD1, FOCAD, CFAP210, NDUFS8, MRPS7, AC110769.1, CLASRP,
SLC12A6, CMTM8, ERCC3, CCDC159, NDUFA7, SYN1, C8orf34, NLRP14, ENSG00000269026, SLC25A35, ICMT-DT, MRPS11, KDM4A, CCDC126, RPA3, FBXL20, ENSG00000225398, GLI4, LOC105378482, ENSG00000224358, NWD1, GAS7, STXBP1, ENSG00000256721, ZNHIT3,
ENSG00000257303, RHPN1, KMT2B, TBC1D23, HOXC9, PGS1, MUL1, COA6, RNFT2, ENSG00000198948, TNNC2, ENSG00000225173, KBTBD11-OT1, ENSG00000256073, ZNF691, NOP56, WDR35-DT, ENSG00000255139, MISFA, TMEM184B, ENSG00000272525, ATP6V1G2, ENSG00000248288, C1orf159, SPACA9,
FLYWCH1, LMF2, ZNF532, LOC124903956, POLR3E, GTF2B, CREB3, RASSF3-AS1, CISD1, WIZ, ENSG00000256083, TSEN2, ENSG00000227634, GLCCI1, MPDU1-AS1, ANKEF1, CEBPA-DT, ENSG00000251131, ENSG00000229694, AC022098.4, KDM4B, STX11, HEXB, TXNL4B, LOC105374780,
EHBP1, SLC25A38, RNU1-134P, RPL9P14, PAK1, CXXC1, ZNF346, ENSG00000214826, ENSG00000232352, LYSMD3, GCNT2, NIBAN3, LGALSL, CD99, FURIN, ENSG00000272508, RESP18, RN7SL837P, VPS25, KIF4B, ENSG00000273004, TCTN3, RAB36, COX6CP5, POU2AF1,
TICAM1, ARPP19, ZNF475, ISYNA1, ARL6IP4, ACAD9, ENSG00000254271, JPX, ENSG00000260352, C2CD5, ENSG00000151327, PATJ, SNRPD2, CD6, ASCC1, LMBR1L, AP1M1, SFT2D1, DDX23, GPR17, TIMM29, TMTC4, ZNF672, SAXO2, DHRS12,
PPAN, TFPT, PISD, TRMT1L, UBOX5, PANX1, TMIGD1, DEMA1, CRTC3, STK4, IQGAP1, TM7SF2, ZKSCAN3, FOXD3, AGT, KCNK4-CATSPERZ, SF3B3, CFL2, TCF7, ENSG00000255968, TMA16, NPPB, ENSG00000270504, SPAG8, MAP3K9-DT,
ENSG00000229715, ARHGAP11B-DT, PMP22, TFDP1, CARNMT1, OGA, AC126175.2, SHMT1, KIF12, ZMAT1, ENSG00000260778, TM9SF2, FOXRED1, VDAC3, VWA8-AS1, EFNB3, MT-TS2, SSC4D, COX19, SEPTIN7P9, PHLDB2, DOCK7-DT, SMIM31, CDYL2, AC063962.1,
YY1, RCBTB2, TIMMDC1, CTC1, TRAF6, PDE4A, SCARNA2, AP003419.3, COQ9, AMZ2P1, ENSG00000119812, IGFL4, GSK3B, ATG5, ENSG00000253395, KHDRBS1, ALG2, CTSB, ENSG00000197582, UBAC1, CADPS2, MCM4, CATSPERE, SNX18, ACTL6B,
MAFF, TMEM68, PCOLCE, DUSP8, TPGS1, NEFM, DERL2, CELSR1, EGOT, NCOA4, SEPTIN9, TAOK2, BBS7, TSR3, ENSG00000227653, PNPT1, ATP5F1B, MESD, IFI27L1, SSC5D, CKAP5, VASH1, DPH6, KIAA2013, AC008440.3,
SAMD10, LINC01890, MIR4645, DNAJC30, SRFBP1, ENSG00000198211, ENSG00000233806, GABBR2, AC022784.3, IL4I1, IFT46, ZNF526, ENSG00000249141, ITGB8, LDOC1, ENSG00000228043, RNU6-833P, CKS2, ENSG00000279363, RPS2P53, SMOX, RN7SK, STAG1-DT, SPEN-AS1, APBB1,
MIATNB, ENSG00000226856, ABCC3, ENSG00000196295, CSK, AC074044.1, AL359764.1, SLC1A1, AF121898.1, PPIP5K2, DSN1, ENSG00000124224, DPH3, NR2E1, SERPINB6, PACRGL, SMPD1, SLC22A5, CHST15, WIPI2, RPL23AP79, CCNO-DT, AL161669.3, HSPA1B, RNF168,
HUNK, SSH2, MYO18A, RBM42, SYCE1L, HAUS5-DT, AURKAIP1, KIF21A, ABR, UICLM, B4GALT3, VAMP2, TRIM24, AC104662.2, IRX1, WRN, SYTL4, ATF5, SH3BP5, MSANTD4, ZFP28-DT, PRKAB1, NUS1, HMOX2, LINC00339,
CYB5D1, KIRREL3, ENSG00000275198, DAPK3, PTTG1, PKD2, TMPPE, AL133551.1, RBM8A, MRPL24, Z95114.4, LRRC37A5P, MRPL11, SLAIN2, ZNF181, HNRNPF, ABCF3, ENSG00000272298, FLT1, PIP4K2B, MLXIPL, ENSG00000145075, UBXN1, GADD45G, EYS,
ILRUN, CLIP1, RNU6-880P, BLTP3A, SGTB, ENSG00000233516, TRIM23, STRADA, AKAP7, PIN4, ZMAT5, UBQLN4, GLCE, KCTD15, AC026316.2, AL353708.1, TMEM64, ARID1A, GPS2, DOK6, SNX10-AS1, CXCL2, AC073842.2, AC022201.2, TJP2,
NAA16, THSD1, PYCR2, LAMTOR5-AS1, ATP7A, OXSR1, ADISSP, RN7SL624P, CIRBP, ENSG00000248458, TTC7B, TMEM67, ENSG00000256861, RPS4Y1, ZNF623, RCN1, HTD2, ENSG00000185168, GMCL1, GLTP, ENSG00000176933, ZNF658, CWC27, APOF, MICOS10,
CREBL2, AC084346.1, STX18-AS1, FNTA, DGUOK, SUCLA2-AS1, PLK1, SH2B3, ENSG00000239443, SLC35A1, SCAMP4, ING3, KCTD7, CADM4, GBA1LP, RPS11, ZNF225, AAR2, CCT5, C1RL, WDR1, KRT15, ETNPPL, RPS20, ATP5MK,
ENSG00000274922, COX10-DT, SLC25A26, ENSG00000225806, MRM3P1, ENSG00000279602, ENSG00000228616, ZFP36, RN7SL211P, COL5A3, PHF1, TRPM7, SMG7-AS1, GAPLINC, PRTG, DUSP11, RPS7, RPF2, WASF3, OLFML2B, VTI1A, INPPL1, ADO, USP36, CCDC42,
MIR548C, ENSG00000279663, ZNF322, PIMREG, ANXA5, PNPO, ENSG00000274322, JPT1, FMO4, BRI3BP, GPD2, CAAP1, SLC35A5, EXOC3L4, C2CD2L, NOX4, MRPS5, RPS2P32, C20orf96, AL359880.1, MT-TL2, CPB2-AS1, PPME1, COL6A2, CCDC7,
YIPF7, BACC1, PGBD2, ENSG00000232104, GTF2IRD2B, MYO1B, CTNS, TRIAP1, COL8A2, SWAP70, GOLPH3, CPEB1, RASSF1, PCGF3, AL021578.1, SACK1D, FBXO15, ZNF624, SLC12A8, CHD1, CDK4, ARHGAP20, ROM1, ZNF841, ATP13A4,
GKAP1, TUBE1, GRPEL2, AC005332.4, SCUBE1, LAMP2, MIR4519, ENSG00000262801, CENPA, TJAP1, PCK1, ATP6V0D1, CHUK, ZDHHC8, NCAPD2, AL356740.3, LINC02611, ENC1, TRAJ30, SHLD3, SEMA7A, ZNF329, SRP14, VIRMA, AC006483.2,
TMEM259, LSM4, AP3B1, RARA, GCLC, RAB10, GFOD1, NPLOC4, TTC41P, NUP153, TOE1, HEY2, DYRK3-AS1, TTF2, RIT1, PER3, AC007637.1, GMEB1, ARPC4, H3P9, ENSG00000272139, KCTD18, SLTM, NRAV, HCN3,
LINC02846, GAA, RRP7A, ENSG00000215909, ERG, AKAP2, GNA13, S100A12, ENSG00000259943, GSKIP, AMN1-AS1, PDE9A, AC007881.3, AK3, YPEL4, LMBR1, ANO10, DHTKD1, FBXO28, ENSG00000266929, ARMC2, LPP-AS2, ACAA1, FOXRED2, AC073283.2,
LSR, SLC25A37, TLE3, IL6R, DENR, NUP37, TNIP3, FALEC, NELFCD, ST20-MTHFS, TP53, VSIG2, H2AC25, ADGRL4, PRKCG, DMAP1, TEX41, TMEM181, ENSG00000276528, LOC101929269, H4C8, AC008592.2, IBTK, DNLZ, RNU6-263P,
MIR3189, AC004817.3, KCTD16, NRBF2, ENSG00000259054, GPX1, WDR53, ZDHHC7, DDIT3, H4C4, MAGI1-IT1, ENSG00000258677, ENSG00000245059, TUBAL3, LINC03009, CSNK2B, ANAPC13, AC009118.2, ENSG00000215483, AC009720.1, KHDC4, PRKCI, FAM76B, PICALM, CAP1P2,
CHMP1A, TMEM186, KTI12, NUDT17, MTERF4, AC023794.6, MIAT, EARS2, AGRN, SDHC, ZC2HC1A, GNB1, RRM2B, SCAT1, GADD45A, PDPR2P, LOC101930100, PET100, IL18R1, YAE1, ENTPD2, IGF2BP3, CSTF3-DT, ENSG00000257341, SPIN4,
YWHAB, ANKRD13C, GLYATL1, ZNF71, ERC1, DST, MEAK7, USP32, SOAT2, RNU6-7, AL138995.1, AL139120.1, NQO1, HSD11B1-AS1, USP43, PRPF38B, MCRIP1, PKP2, SDAD1P1, POFUT4, SLC25A21, ENSG00000224238, MIR1470, CSRNP1, RNU5E-4P,
ENSG00000279326, TRAPPC4, MITD1, ZPR1, MYO5B, NSDHL, SMOC1, ZDHHC1, NUP50, ENSG00000275646, LINC02550, TNFSF4, ZFHX2, BOD1, SMDT1, SNORD54, DHODH, BEND7, TMED5, ENSG00000249266, FCHO2, CCDC183, LRRC61, USP4, SLC25A14,
ANKRD40CL, TCAF1, ENSG00000267395, AC022498.1, MAP6D1, PRUNE1, ALDH3A2, GRIK4, ZBTB5, CERS4, SHMT2, ASGR1, PIK3R3, NME7, DLX1, FHDC1, ENSG00000272647, MAP3K8, BOLA1, IARS2, PACS2, TMEM9B, ARPIN-AP3S2, AIFM3, H6PD,
GORASP2, HAGH, CREBRF, ISCA1, ZNF589, SDCBP2-AS1, SLC34A1, RAB11FIP3, TMEM132B, FLOT1, FOXA3, DEF8, TRIM68, ENSG00000215838, SIVA1, ENSG00000232118, PALS2, CLNS1A, GAK, ENSG00000270419, ZNF687-AS1, TP53I3, MXRA7, BPNT2, MARCKSL1,
ATP1B1, SSU72-AS1, PLEKHM3, ENSG00000256591, ENSG00000219532, LARP1, FAM20C, SERPINE1, ADGB-DT, RAB32, COQ10B, ZNF521, ENSG00000272853, LRRC56, KDM7A, MECR, ZNF668, HECTD1, RPH3AL, PNMA8A, GATA6, MIR933, PATL1-DT, MRPS31P5, ENSG00000200084,
ENSG00000273701, TARS3, CIRSR, ZSWIM4, PPP4C, STT3B, CCDC69, RASSF4, PTPN18, HK2-DT, MBTPS2, VRK1, NID1, NRSN2, AL031432.3, GSS, FBXL5, COX16, RPS6KA2, LZIC, FLYWCH2, RNVU1-21, AC019254.1, ATP5MC2, HDAC5,
Z82244.2, FRMD6, SPPL2B, TRPC6, ENSG00000256100, DSE, ACADS, WASHC5, KIF18B, ENSG00000251396, DCUN1D3, PTPRB, COL1A1, UCN2, LOC124903523, TMBIM1, MAB21L3, AC005614.1, RMND1, CDKL4, RBBP8, ACTR3C, ENSG00000271949, RFX1, ACBD5,
LOC124904695, TRMO, MIR4634, F8, SEC63, SLC25A4, P4HA1, MIR4316, ZNF695, RPL7L1, ENSG00000233529, ENSG00000176124, HIVEP2, NQO2, RNF182, LNX2, PRMT1, ZNF607, ENSG00000258474, AC048341.2, CNOT6L, ABCA2, KLC4, EXOG, DPAGT1,
AGPAT3, PTGR3, CARMIL2, VARS1, POPDC3, LINC02361, CENPT, RBM34, PDCD7, DTNA-AS1, LOC100505985, BBOF1, FLJ30679, ARHGAP12, CDKN1A, JAG1, PHTF1, TERF1, TAS2R1, LSM11, GLI3, CEP350, AC104777.1, FSTL1, PTPRN,
IFITM10, UBAP2L, KLF2-DT, FAM111A, AC128709.1, PITPNB, ZCCHC7, RPS15P9, DFFA, LONP1, PLPPR2, HSPB3, ACTB, SETDB1, AC012508.2, UBE2B, CCDC34, SNORA24B, ZNF84, DHX38, AVEN, RALA, EXOC5P1, ENSG00000259580, GTPBP2,
TMSB4X, TMEM42, MYADM, NDUFAB1, CSTF1, RPL39L, COMTD1, PI4KB, SCAMP3, SLC25A39, FYRD1, TRMT112, COQ5, ENSG00000267174, PRKACB, MRPL44, GGPS1, TP53INP2, KYNU, ENSG00000253633, NIM1K, FKBP2, IDE, ANG, SLX4,
SNHG31, CYB5R4, ALG9, ZBTB10, KMT2A, SYDE2, RN7SL793P, PDIA3, BIRC6, ENSG00000277782, DNAAF4, PPP3CB-AS1, DNM1, ZSCAN20, SBF2-AS1, LINC01271, CSPP1, SEH1L, FAM86EP, DTX3L, SNORD12C, KAZALD1-DT, DNAJC25-GNG10, GCAT, SARS2,
C9orf40, SLC25A44, LHFPL6, ADAMTS1, SMTN, NFIC, ARHGEF26, TYRO3, AL662844.4, MBD2, STMP1, ARL2BP, ZNF773, PPM1M, CCDC124, GAS5, OPA1, LINC00847, ENSG00000224032, SMARCD2, AL451085.1, ETV6, UROS, PREB, CLMP,
VAMP7, DGKD, NR2C1, NDUFS6, BCAR3, MRPL27, LINC00933, UBE2M, SKI, ERP44, GARRE1, CNIH3-AS2, ENSG00000271711, SUOX, S100A10, MEA1, ENSG00000267140, CDC7, SNORD26, KLHL17, SPC25, SYAP1, CSAD, IGF2, PSMC1,
UTP15, RPSAP74, CFAP298-TCP10L, ENSG00000225760, AFP, ARMH1, LOC101926907, CCNT1, EIF4E3, NSUN4, CENPQ, ENSG00000204121, ENSG00000226747, MHENCR, TMEM41A, ENSG00000279905, PRO1804, ENSG00000255198, SLC22A16, ENSG00000251151, PLEKHA6, AL158211.3, ASL, GLYCTK, DOC2A,
UFL1, MUC13, THAP12, TSPAN1, PHPT1, UGT2A3P7, ARFGEF1, BAZ2B, PRDM10-DT, MAP3K14, MBLAC2, ENSG00000259130, H2AC17, ENSG00000225650, RPL41, ENSG00000238225, ENSG00000179082, RAD23A, MTHFS, CDC6, ABHD13, ZNF594-DT, NAPEPLD, RORA, TGFB1,
MAP2K3, PFKL, SMARCA4, AC097532.2, MYO19, SAPCD2, ANAPC1, MRPS16, PEAK3, SLC9A7, AL020996.1, NDUFV1-DT, LINC02912, SH3BGRL3, LINC02202, ATOSA, FAM228B, HPCAL1, FTSJ1, ENSG00000234350, ITPK1, PURA, ESAM-AS1, RPS24, FADS6,
DIPK1A, ZBTB3, THY1, LIF-AS2, FGD4, TIGAR, NFAT5, MIR30A, ENSG00000282840, RHPN1-AS1, IL20RA, LINC02674, RAD51-AS1, RPL4, ENSG00000258048, ZNF879, RAP2C-AS1, ENSG00000249740, PSMB10, ST6GAL1, TTC39B, FAM135A, PCSK6-AS1, TCF3, RFC2,
NT5C1B, H3P1, PTBP3, CPAP, LINC01852, ARV1, SFMBT1, PDE5A, ENSG00000283563, ANKS1B, MPHOSPH10, USP28, ZNF107, ELOVL1, PALS1, ST13, HAL, CHDH, RBM19, TANK, ENSG00000133961, SLC9A1, STARD10, TMEM60, AL139246.4,
MICU2, ATG2A, SRCAP, TRIM59, ENSG00000279164, ZNF892, FO704657.1, ANKRD54, GCC2, MOK, ENSG00000225807, MASTL, ENSG00000233937, MYBL1, NDEL1, CD46, SLCO4C1, BTBD9, MBOAT7, THAP11, CLCF1, PPIB, DES, H2AC16, CARMIL1,
EIF4A3, ENSG00000278922, AC112907.3, RC3H2, ZNF551, ALG6, AC008764.6, H3C13, FHIP1B, ENSG00000265451, CRIP1, THUMPD3-AS1, LCMT1, ELOVL6, PARD6B, ID3, ENSG00000251333, CHKB-CPT1B, TNFRSF14, LYPLA1, BAZ2A, HRCT1, SCAT8, LETMD1, STAT3,
ENSG00000253105, PRRC2A, RNF38, SEPSECS, HAUS8, EEIG1, TASOR2, MTFR1L, GNE, DERL1, PEPD, TMEM256, ZNF638, UEVLD, ALMS1P1, TP53BP1, YWHAG, ENSG00000266824, PSD3, ENSG00000283590, ENSG00000253917, ENSG00000253552, ABCA15P, USP3-AS1, USP21,
GDE1, TMEM260, SSH1, RAN, ATP11B, TMEM267, DISP3, ADA, TAS1R1, TARDBP, AC064836.3, GNG7, AC092168.2, C1D, RPTOR, GALK1, SLC11A1, LOC105370921, AL139384.2, CSTF3, RPL15, NCK1, SNORA78, DOCK10, MACROD2,
ZNF252P-AS1, SCO1, RMI2, ENSG00000245526, NFKBIB, CCND1, ADGRE3, FRG1FP, NVL, CCDC186, BCL2L11, LINC02018, ABCC11, WDR26, ICAM1, ENSG00000281501, CHERP, MIR194-1, TOX4, BCL6B, LINC02987, ELF1, PROSER1, ZNF132, NOXA1,
GTF2A2, ENSG00000236816, ENSG00000258941, CYB5B, SLC30A6, HSP90B1, RRS1, EIF3J-DT, LOC100288637, STARD8, CCS, SMAD5, UBXN10, POFUT3, ZNF56P, GRM2, CCDC71, MACF1, ENSG00000280406, ATP6V1C2, CDHR3, HDLBP, SMIM35, SUPT6H, GPR173,
AC015802.5, E2F5, FBXL18, ENSG00000278953, MRPS17, LYRM4, SNX3, ZNF547, CDCA7L, GTF3C5, S100A16, NAV1, SRSF7, MIPEP, ENSG00000273154, MAK16, DOHH, KYAT1, RCOR1, NOL4L, AK2, ISM1, SEMA4F, RIMOC1, PHOSPHO1,
CASC3, ENSG00000238290, MIR378A, NEK2, GLDN, PRRT1B, ZHX1-C8orf76, AL590714.1, MYH9-DT, ENSG00000228265, ENSG00000267858, C5AR2, ENSG00000267375, PHGR1, MTIF2, FSD1L, ID2-AS1, PLSCR4, RPL21, FSAF1, MIR4322, AC122710.1, STAMBPL1, CHILL1, CLPTM1L,
PRKCA, STIM2, ARL5A, ZFP82, H3C12, FIS1, LINC01776, UFSP1, AC095057.2, GGCTP1, AC079305.1, RNU6-1116P, SESTD1, PMS2P4, CRK, CEP120, TUFM, PMM1, CCL28, GPN3, ZNF692, PPIL6, ZFAND2A, EMID1, ZNF567,
MAGED2, CCDC47, FAM227A, APP-DT, AC073957.1, USP20, LLPH-DT, OTX1, HEMK1, ZBTB9, STIM1-AS1, TPM1, NPM1, CACNA1D, HSBP1L1, LOC101927588, RAET1G, CDV3, LINC01679, NUCKS1, EXD2, RPS6KA6, MOV10, SP2, LLGL1,
TMEM53, FERMT2, PDCL3, EMG1, SDR39U1, AL391069.3, GTF2IP12, GALNT1, RALGAPB, PLLP, ENSG00000228283, ENSG00000279650, NUTM1, GOLT1B, RNU5B-1, RRN3, MIX23, SELENOI, AKAP10, C9orf78, SEPTIN7P6, SPTSSB, ENSG00000282527, ENSG00000275294, PSMF1,
HOXA1, MIR4512, Z99572.1, MCCC2, PIWIL4-AS1, OGFR, AC011498.6, UBE2L3, DACT3, DDX54, LIN7C, VGLL4, MPRIP, ENSG00000256742, RBM4B, TXK, KRTAP2-4, TM9SF1, ENSG00000267001, CRTC2, POC1A, SRRD, NEMP2-DT, RACGAP1, JRKL,
RRAGC-DT, ADCY6, PSMD2, DTD1, STK17A, ATG2B, RPL23AP82, LMX1A, ENSG00000248092, SRRM2-AS1, PREP, ZFAND6, WDR76, TOMM22, CYRIB, MAPK9, NIPSNAP2, CEP70, MSX1, EEIG2, AP003396.3, MKRN2, CCDC134, LINC02747, BEAN1,
GABARAPL2, ARSK, ENSG00000229204, ENSG00000283332, FAM219B, MTFR1, ATF4, CRHR1, MCM3, AC020931.1, WAC, POU2F2, ENSG00000273345, PPP2CA, ENSG00000223725, RFWD3, ZBTB12, DENND3-AS1, LINC01849, ITPRIP, VASP, ZNF799, ZNF512, EMP2, ZKSCAN8,
AC013546.1, ENSG00000250299, ENSG00000279742, SUN1, SHC1, DEPDC5, LMO7-AS1, LOC102724877, ZBTB37, NTM, ENSG00000267036, SNTB1, REXO2, RPL35A, DNAJC10, RASA4B, DDB1, CRAT, GSPT1, TDP1, AL049874.3, RTN4RL1, USP13, ZNF747, ENSG00000275948,
ATP1B2, DMWD, ENSG00000270008, RAB27A, SH3BP1, SMAD6, ZNF264, ENSG00000181135, USP42, ST3GAL1, CEACAM7, TMEM61, TOB2, ENSG00000272869, AC104506.1, PIK3IP1, ZNF44, VPS39, LOC101928093, ENSG00000176654, ENSG00000282995, C18orf54, MAF, AL365295.1, POLA1,
ERH, APOA2, SHH, ENSG00000280440, ENSG00000235159, OSBP2, AC067930.1, TCP1P3, LRRC23, ZC4H2, TNFRSF12A, IYD, RN7SL160P, AC003102.1, ENSG00000159216, CEPT1, NOL4, SMCHD1, RASSF5, WDFY2, SURF4, CCDC12, IRF8, ABCC10, DHX8,
ITGB8-AS1, ENSG00000280155, ST3GAL4, ENSG00000279601, GRIN1, MAP3K11, HOXC4, GAS1, ZSWIM6, LIN7B, CCPG1, POLD2, AC074327.1, RAB12, CORO6, ADIPOR2, MIR4733HG, UBA5, IRF9, NOP53, AKAIN1, DHFR2, NCOA2, MT-CO3, POGK,
SUMF2, LOC101929609, CHROMR, ZNF783, RNU2-17P, RFX3, LIN28B-AS1, TRIB2, AC004771.3, AL731684.1, TWF2, REG4, JAG2, AL359397.1, GEMIN4, ZNF503-AS2, CFAP410, ZNF700, MCMDC2, MCM8, PCOLCE-AS1, ABALON, LDAF1, IFT122, PRPF19,
ZNF557, TGIF1, LINC00506, ZNF419, AC004233.1, ENSG00000280050, P4HTM, NIPAL3, SQOR, GPCPD1, MIR99AHG, TRMT61A, PPP1CA, RNF149, ATP5MJ, ZNF775, KRT10-AS1, PRKD3-DT, PMAIP1, ERLIN1, IL13RA1, BCKDHA, ENSG00000276784, RNF113A, PARP9,
DSG3, HSPG2, UNC80, UQCC6, SNAPC4, ELOVL2-AS1, PTPDC1, ENSG00000223716, GARIN5A, NSMCE2, MFN1, GLMN, UBL7-DT, ENSG00000271099, FAM151B, ENSG00000203706, ZNF474, LOC124900291, AC003092.1, PLS3, TLK2, RUVBL1-AS1, THAP6, LMTK3, NKX3-1,
CEBPB, ABCB9, DLGAP1-AS6, SGSM3, TRMT13, AC135048.3, SSNA1, PHF8, ADAR, HM13-AS1, C1orf210, ATP6V1E2, TMEM168, CANX, ORMDL1, ABCC2, AC024267.6, CCNE2, CLRN3, AL162311.3, UTP18, ZNF570, RORA-AS1, PEX16, PAQR5,
PLCXD1, ENSG00000279852, ENSG00000279450, NAPG, ENSG00000145979, ECPAS, MTRF1L, DDX3X, CD82, CLN8-AS1, GPAM, APOM, RNA5SP60, NRIP3, AC145285.3, TUBB4B, SPOCK2, MXD4, GPN1, OCLN, ARHGDIB, BPTF, PHOSPHO2, PDGFRB, TAX1BP1-AS1,
PTGES3, DPF1, OXLD1, PRELID1, PINX1, KAT6B, LINC00513, ENSG00000260148, DDX46, BRD3, ENSG00000274874, UBR1, ENKUR, STARD7, COL6A4P1, ATP6V1E1, SLC35D4, ITPA, NAA50P2, WASL, CBS, ENSG00000271335, STRN, ALG1, ASGR2,
FLII, ENSG00000213946, MIR22HG, AP5B1, ZNF621, LGALS3BP, CTCF, PXT1, CYP1A1, IBA57-DT, AIRIM, COL6A1, AC027290.1, FHL3, AC114730.1, LINC02112, OTP, RHBDD2, AJ009632.2, BYSL, EVC2, AL354811.1, UROD, NKAPD1, OSTC,
SPRED3, CORO1B, SAMD4A, KMT5B, PSMA1, NPW, KAT14, TTC39C, NRP2, XPO6, TAF1C, LINC03015, CTDSPL, C11orf21, ANKRD11-AS2, LOC124903031, TMEM101, CCHCR1, FLNB, RPL12, GDF9, NR5A2, ARL2-SNX15, ENSG00000274430, STUB1,
CDIPTOSP, IFT140, SQLE-DT, FAM133GP, RGS19, N4BP2L1, TFDP2, PDCD10, PSME4, ENSG00000240006, CES5A, SRPK2, LYST, DIP2A, ENSG00000227195, BRD2, AL139230.1, RPS6KA2-IT1, UMAD1, ENSG00000278487, ITGAV, E2F1, AXDND1, PPP1R2, NOLC1,
PIGS, AP002761.2, GPNMB, FRAT2, DECR2, KBTBD6-DT, LINC01322, IFT88, ENSG00000258655, IQCE, SNHG19, OGFOD2, ZC3H8, PTPN23-DT, CDCA8, LINC02363, ZWILCH, AL356310.1, MIR4530, SEC11C, AC110285.5, C15orf40, TTC23L, BMS1, LAPTM4B,
ENSG00000206828, BORCS8, SLC27A1, TRIM56, ITGA5, MICOS13, RNF217, AC145285.6, CD22, PPFIA4, LINC03099, CC2D1A, MYO6, AL132712.1, TMIGD3, ZNG1B, PGRMC2, NIPAL1, KRIT1, AC020922.4, CAT, MAP3K20, FAM167A, IGBP1, AC007731.3,
AL353651.1, TLE1-DT, RN7SKP114, CLCN2, ENSG00000281938, ENSG00000140650, SLC7A6OS, ENSG00000272888, CLEC1A, AL583839.1, PMS2, ENSG00000254190, MRPS25, CCDC125, ZPLD2P, AP001107.5, ENSG00000186448, TRAF3IP2-AS1, ZNF674-AS1, NDUFAF5, PEX26, ZNF230-DT, SH2D5, ENSG00000261423, FMC1
